Organism: Homo sapiens
Source: Harmonizome dataset Pathway Commons Protein-Protein Interactions
Set type: interacting protein
Association: protein-protein associations from low-throughput or high-throughput protein-protein interaction data
Measurement: association by data aggregation

Genes (643):
CHRM4, RPL27A, HTATSF1, TAOK1, CDC5L, ACTN1, TPR, GRWD1, HNRNPH1, ACOX1, AIMP2, EEF2, MAP4K5, CDK12, RAD50, GRAMD1A, RPL22, UBC, G3BP1, MRE11, BTK, SGPL1, TMEM94, PRKACA, LIMK1,
SF3B3, HRNR, ACVR2B, CLK1, ACACA, CSNK1E, KRT77, PLK4, PDHA1, TYK2, KRT9, PSMD11, PSMA4, CSNK1D, STK33, GSN, YWHAZ, RPL5, TBXA2R, SNRNP40, NEUROD2, MAPK8, MTREX, CAMK2D, RIPK2,
HEBP1, DCD, RPS4X, RPL13, EIF3H, HNRNPUL2, PSMA6, TUBB, ANXA2, AKAP9, RPS13, MAPK12, HNRNPK, CALR, MARK2, HSPB1, EIF3F, RPL14, FUS, RPS2, COPB2, AP2M1, RPL37A, ARFGEF2, NUCLEOLIN,
RPL27, TFG, HNRNPUL1, YBX1, EIF3E, ATP5F1B, RPL35A, KPNB1, SERPINB12, CDK13, DYNC1LI1, TNK1, CD44, RPL19, PSMC2, CAT, SACK1A, RANBP2, HNRNPA1, GAPDH, FLG2, ACOX3, KRT2, EPHB4, RPS25,
RPS16, TMED9, TGFBR1, CAMKK2, COPB1, SIK3, PRPF6, DOK1, KRT78, TTN, IARS1, TBKBP1, ACTL6A, QARS, SYNCRIP, DCTPP1, GAK, XRN2, AHNAK, RPS20, TMED10, TGM3, SUB1, CALCOCO2, RPL15,
GNL3, CCDC85B, CCT7, SF3B1, DYNC1I2, BRAF, MAPK1, GRIN3A, DOK2, SPRR2D, MAPK3, EXOSC10, MAP3K11, CAVIN1, LARS1, PKN3, EIF3L, ADAM17, MARK1, RBBP7, TUBB3, HDAC6, PRPF4, TP53BP1, MAPT,
CHRM2, BMP2K, TAOK3, ITGB4, RPS12, TNFRSF1B, NCK2, RPL10A, YWHAG, KRT18, RPL7A, COL8A1, DYRK1A, MTOR, CD81, HNRNPAB, SF3B4, DHX15, LMNA, LIMA1, H1-1, PSMC5, DHX9, EIF3A, KTN1,
CKAP4, BCAP31, AGRN, HNRNPC, AKT1, RPS6KA2, CSNK2B, HSPA4, MARK3, FLNA, DYNLL1, TCP1, CSNK1A1, TUBA1C, GFPT1, ACVR1B, KRT14, MSH6, YWHAQ, CHMP2A, TUBA4A, SACK1H, CSNK2A1, CSNK2A2, KRT10,
PSMD13, TUBB4B, PRMT1, PSMC1, PRKAA1, EIF3D, ALDH3A2, CDK9, AR, PDHB, RPS6KA4, HNRNPF, MAP2K3, FRYL, TMX1, S100A8, ANAPC5, EZR, RPS26, RPL30, STK10, SLK, CCT2, IQGAP1, MARK4,
RPS14, GOLGA2, COQ8A, RPL13A, DARS1, ARHGAP26, MAPK6, CHRM1, EPRS1, AIMP1, KRT5, LARP1, CHRM3, SRP14, GEMIN5, HSP90B1, MBP, GSK3B, ACVR1, ABL2, SRC, RHOC, SEC16A, SF3A1, SMC2,
RPS3A, CDC25C, XRCC6, CHRM5, SURF4, SF3B2, MDN1, HSPD1, PLD1, RPS24, LSM14A, KRT4, RPS21, PDPK1, KRT8, RARS1, ACTN4, PABPC4, EPHB2, RACK1, AZI2, RBMX, HDAC5, NPM1, ARHGAP10,
KLB, PTK2, ATP2A2, DSC1, HSPH1, STK4, HNRNPA2B1, RPL3, CCNT2, NAP1L1, RHOB, ATP5F1C, KIT, SERBP1, TNK2, SRRM2, LYN, TANK, CCT3, MARS1, PRKAG1, RPS19, LYZ, PKM, NAT10,
ALB, GTF2I, RPL12, MET, CDK1, DDX5, CLIP1, GRIN2C, RPS10, RPS18, HNRNPDL, AFF4, SPEG, PDIA4, SRPK1, RPL24, RPS5, PSMB4, STK16, ENO1, RPL23, EIF2AK1, CSE1L, EPHB1, ELAVL1,
DNAJC13, ANP32A, PLEC, IGF2BP3, ACTB, BUD23, MYBBP1A, EIF2AK4, SNRPB2, TESK2, PIGK, NSUN2, KRT17, SPR, FGFR1, TNIK, TNPO1, DDOST, PRKAB2, GANAB, VCP, CASP3, RAN, SNRPA1, PKMYT1,
PRKAB1, RPL18, H3C2, RPL31, PRKAG2, FYN, AAK1, MAP2K6, DDX21, NQO2, DSG1, CLTC, ANXA1, CAMK1D, PSMA2, TEC, MNAT1, XPO1, KRT19, ILF3, SSB, HNRNPM, C2CD5, TRIM28, MAP4K2,
NCOA2, EEA1, MAPK9, RPL11, NEFL, MVP, PRKDC, MAP3K4, GRIN2B, HDAC9, YWHAE, ALPK3, DYNC1H1, HNRNPD, PSMC4, ANAPC7, TRAF1, KRT6B, CCNH, CCNT1, RANGAP1, IKBKE, GYS1, PTPN18, EGFR,
BRD3, SNRNP200, PRPF8, NONO, RHOA, NUMA1, NEFH, YES1, GRIN2A, RRBP1, NIP7, ATAD3B, RPS6KA6, WEE1, TBK1, EIF3I, HOMER3, ALDOA, RPL10, CCT6A, KRT7, ZNF326, AURKB, MYH9, ASAH1,
HSPA9, DLST, TUBA1B, SHC1, SNRPD2, PAK4, H3C15, HIPK1, SMARCA4, RPS15A, RPL23A, GCN1, RPS7, GOLGB1, DLAT, HSPA1B, RPL8, IDS, ATP5F1A, ILF2, POLR1A, HNRNPL, EIF3G, KRT13, SPTAN1,
NEK9, NLK, PIP4K2C, ALYREF, VIM, HCK, YBEY, BRD4, JAK1, RPS11, DYNC1LI2, FLII, ZNF282, KRT16, HNRNPA3, MELK, ADK, KRT80, RPN2, PSMC6, PTK2B, PSMD1, STK3, PKN2, KRT6A,
MAP2K2, EIF3C, SQSTM1, H4C6, PRPF19, CDK2, GSK3A, MAPK14, SNRPD3, HNRNPU, GRIN1, HACD3, PRKCSH, MARCKS, FBXO22, PFKP, STAU1, UPF1, HMGB1, DNAJC10, KRT73, GRIN2D, SIK2, ARAF, RUVBL2,
SNRPE, CAD, HSP90AB1, PSMD4, DDX20, RPS9, CDK5, PUF60, MAP3K2, NTRK1, RPS6KA1, PSMC3, THOC2, MATR3, RPL7, PSMD2, CAPRIN1, EPPK1, TRAF2, PPIA, ABCD3, ATF2, APOB, HSPA8, JAK2,
CAMK2G, ARG1, RPS23, AP2B1, PABPC1, LIMK2, NOP2, PIM1, AHRR, TUBA1A, EEF1D, PRKCD, RPSA, CCT4, JUP, LGALS3BP, EIF4G1, MAX, CHLSN, EIF3J, KDM1A, UTRN, S100A9, RPLP0, PHB1,
RPS27, IGF2BP1, KRT15, SPTBN1, CDR2, HSPA5, RPLP1, AP2A1, SFPQ, EEF1G, ADAM28, NUAK1, INPPL1, SMC4, EFTUD2, KRT1, MAP3K3, GAPVD1, RPL18A, HSD17B4, BMPR1A, CDK3, HSP90AA1, PRKCA, EWSR1,
IPO7, PSMA7, RUVBL1, GPRC5A, MAP1B, MAPK11, PDE4A, CSNK1G3, RPS6KA3, PRKAA2, TOM1L1, SRP9, MLLT1, CAMK2B, DSP, FLNB, HDAC1, RPS29, UBA52, LAMB2, MLEC, PSMD12, MYL6, PSMB1, RPL17,
HNRNPR, COPE, RPS6, GEMIN4, ECPAS, CDK7, FASN, STRAP, CSK, NEK11, RPS8, PTBP1, PRKD2, ZFAND6, ACOT8, RPN1, ADCK1, DCK, DST, KARS1, PSMD3, PDK1, RPL6, PRDX1, LARP4B,
PPL, AURKA, TNFRSF14, EIF3B, PRKCB, RPS28, COPA, SYK, POLR1C, DDB1, PRKCQ, RPL4, FAM120A, TMED2, ULK3, FER, DDR1, RPS3

Gene set: PKN1
protein kinase N1. The protein encoded by this gene belongs to the protein kinase C superfamily. This kinase is activated by Rho family of small G proteins and may mediate the Rho-dependent signaling pathway. This kinase can be activated by phospholipids and by limited proteolysis. The 3-phosphoinositide dependent protein kinase-1 (PDPK1/PDK1) is reported to phosphorylate this kinase, which may mediate insulin signals to the actin cytoskeleton. The proteolytic activation of this kinase by caspase-3 or related proteases during apoptosis suggests its role in signal transduction related to apoptosis. Alternatively spliced transcript variants encoding distinct isoforms have been observed. [provided by RefSeq, Jul 2008] (NCBI Entrez Gene Database, 5585)
Link: http://www.ncbi.nlm.nih.gov/gene/5585
